Organism: Aspergillus nidulans FGSC A4
Source: Gene Ontology annotations
Aspect: cellular component
Evidence codes: IEA electronic annotation

Genes annotated directly (2):
- ANIA_00109 (uncharacterized protein): part of, IEA
- ANIA_01802 (mRNA splicing protein SMD2): part of, IEA

Further genes annotated to more specific terms (49):
- ANIA_01495
- lea1 (U2 snRNP complex subunit LEA1)
- ANIA_02848 (U4/U6-U5 snRNP complex subunit DIB1)
- ANIA_04665 (uncharacterized protein)
- ANIA_10758 (AAR2 splicing factor family protein)
- ANIA_00328 (GYF domain-containing protein)
- LSM5
- ANIA_01319 (uncharacterized protein)
- ANIA_10574 (U6 snRNP complex subunit PRP24)
- ANIA_05779 (U2 snRNP complex subunit MSL1)
- ANIA_10561
- ANIA_07447 (U4/U6-U5 snRNP complex subunit PRP6)
- LSM4
- ANIA_10966
- ANIA_10719 (U4/U6-U5 snRNP complex subunit LSM6)
- AN1951
- ANIA_00714 (U4/U6-U5 snRNP complex subunit SNU23)
- ANIA_06903
- ANIA_01249 (snoRNA-splicing protein PRP40)
- prp8 (U4/U6-U5 snRNP complex subunit PRP8)
- ANIA_05098 (U2 snRNP complex subunit CUS1)
- LSM3
- ANIA_06735 (mRNA splicing protein SME1)
- ANIA_01260 (U4/U6-U5 snRNP complex subunit PRP31)
- ANIA_10257 (telomere maintenance protein PBP2)
- ANIA_07290 (PHF5 family protein)
- ANIA_01776 (LUC7 domain-containing protein)
- ANIA_08857 (U2 snRNP complex subunit BUD31)
- ANIA_04760 (putative pre-mRNA splicing factor)
- ANIA_04090 (splicing factor 3B subunit 5 family protein)
- ANIA_10963 (Sm-like protein LSM2)
- ANIA_00727 (U4/U6-U5 snRNP complex subunit PRP3)
- ANIA_01408
- ANIA_02007
- ANIA_05530 (spliceosome assembly protein PRP11)
- ANIA_10194 (ATP-dependent RNA helicase BRR2)
- ANIA_06681 (splicing factor u2af large subunit)
- ANIA_01188 (U2 snRNP complex subunit CUS2)
- ANIA_00632 (mRNA splicing protein PRP18)
- ANIA_08015 (SF3a splicing factor complex subunit PRP9)
- ANIA_00767
- ANIA_01992 (U4/U6-U5 snRNP complex subunit SNU66)
- rse1
- ANIA_02105 (mRNA splicing protein SMD1)
- ANIA_09085 (WD40 repeat domain-containing protein)
- ANIA_01468 (putative pre-mRNA splicing factor)
- ANIA_02420 (U2 snRNP complex subunit HSH155)
- ANIA_01635 (putative mRNA splicing protein (Prp39))
- ANIA_06501 (U2 snRNP complex subunit HSH49)

GO term: small nuclear ribonucleoprotein complex
A ribonucleoprotein complex that contains at least one RNA of the small nuclear RNA (snRNA) class and as well as its associated proteins. These are typically named after the snRNA(s) they contain, e.g. U1 snRNP, U4/U6 snRNP, or 7SK snRNP. Many, of these complexes become part of the spliceosome involved in splicing of nuclear mRNAs. Others are involved in regulation of transcription elongation or 3'-end processing of replication-dependent histone pre-mRNAs.
Identifier: GO:0030532
Synonyms: small nuclear ribonucleoprotein; snRNP
Parent terms: is a Sm-like protein family complex; is a nuclear protein-containing complex; is a ribonucleoprotein complex
Child terms with annotated genes: spliceosomal snRNP complex (51)
